Kinase: PLK4 (polo like kinase 4)
Organism: Homo sapiens
Source: KEA3, prePPI library
Content: binding partners predicted by PrePPI

Interacting proteins (787):
DNMT1, BCOR, PRKACA, SRPK2, PPP1R13B, PSRC1, DLG1, RACGAP1, PDGFRB, WEE1, MAPKAPK5, TUBB4B, ELOA, IGBP1, CRK, TGFA, CLTC, RFWD3, ARRB1, RASA1, NCAPD3, PKN2, TARS1, PTTG1, KIAA1671,
FIGNL1, MAP3K4, FBXW5, NCOR1, PAFAH1B1, HAUS6, MAPT, STK4, BBS2, SRPK1, CSPP1, CENPF, EOMES, CITED1, CCT6A, CEBPB, KIF20B, INPP5J, PCNA, MARK2, MKNK2, CDKN2A, GRB2, INTS13, MARK4,
DNAJB6, HAND1, BMPR1A, CDC25A, MKI67, BRAF, PKN3, SHC1, H3C1, CDK5RAP2, CDK4, TRAF6, IKBKE, CCNC, PES1, CEBPA, DGKZ, CCNB1, DYNC1LI1, EIF4E, TTPA, CCP110, SOX2, NEK10, TNF,
HSPA8, HMGB1, SUV39H1, HAUS8, HSPA4, TRRAP, ENTR1, BUB1, STK35, PRKACB, H2AX, CDK1, BTK, HS6ST1, SKA3, SH2B2, SCYL2, TICRR, CEP43, STAT5A, SAC3D1, KIF14, MAST2, NEDD4L, MAGED1,
MAP3K13, SYNPO2, STK26, PINK1, PSMD10, PRKCQ, IL1A, SPP1, CKS1B, RHOA, POLA1, GSK3B, KIF4B, CPAP, STK3, PRKAR2B, TOP2A, HDAC2, SACK1H, SETDB1, MSH2, MARK1, RB1, ATM, PTK2,
MAPK8, CHEK2, TPM1, LMNB1, PLK1, MAD2L1, CEP20, TIPIN, OIP5, ILK, DSN1, MATK, HAUS4, TAF5, SKP2, CDC45, DLGAP5, NEDD1, SUMO2, STAT1, ROCK2, DYRK3, ILF3, SF3B3, UHMK1,
KIF4A, CDT1, TAX1BP3, OXSR1, RAC1, RPS6KA3, LATS2, TUBB, GRK4, KIF15, PHKG2, CDC7, PAK1, APP, ADNP, CCNB2, USH1G, NEK11, RBM15, AURKB, ATR, USP39, ECT2, DSCAML1, PAK3,
PARP1, EDN3, HSP90AA1, MAP3K8, LEF1, TRAF2, CAMK1, STAT5B, TUBB2A, IRF2BP2, ZWILCH, HSF1, IGF2, PSMD1, HOXD3, YWHAG, RBFOX2, TENT5C, PRKDC, CCT2, CDK8, RBBP4, KIF23, EZR, HERC2,
PFAS, MED21, DTL, DRD3, SMAD3, STK38L, PAXIP1, MPHOSPH9, SCYL3, FANCD2, MAGOH, MAPRE1, C2CD3, CEP250, CSNK2A3, FBXW8, CCNG2, AIRIM, RPS6KA1, PKN1, HDAC3, SPC24, GBX2, CDK3, ESX1,
YWHAE, NCOA6, MDM2, PRKAR1B, SGK3, PKDCC, PGAM5, FGFR2, NEUROG1, MND1, TNKS2, H3-3A, KIF11, SMAD6, DAPK3, DUT, CCNF, PSMD4, CCNG1, STK17A, GRK6, E2F1, SET, PIM3, NBN,
FOXD3, RAB21, MAPK9, CEP76, CCN1, NDC80, CFL1, NLE1, CUL4A, PCDH12, MSH6, PLCD3, CENPE, CETN2, MYCBP2, CLSPN, CSNK1E, TLK2, MAP3K7, FMN1, CDX4, MIB1, CBL, RBBP8, CDK5R1,
LIMK1, NUSAP1, HDAC1, KALRN, PAK2, CDKN1A, CUL3, RPS6KB1, CKS2, SNCA, E2F2, CSNK1D, KIF20A, STK25, MAP3K2, MELK, YES1, FLVCR1, STK33, PIM1, CDK9, CCNY, ERBB3, GCM1, PRKCB,
HNF1A, PIN1, UBE2L3, PPT1, MAP4K1, SH2B3, PNPLA8, ARPC2, CABLES2, UBE2N, SMAD4, RNF4, KIF18B, PCNT, CSNK1G1, TUBA4A, GNA13, KIF2A, FBXO5, RXRA, ESPN, CCDC77, PRMT5, CETN3, MID1IP1,
IKBKB, PRKG2, KIT, HHEX, CUL1, LIF, LIMK2, NPM1, SFN, CDC20, NCK2, INSR, PRKAA1, CHEK1, GSK3A, UXT, TSSK6, PRDX3, BIRC6, PAK4, STK11, TP53, MASTL, TFAP4, SS18,
SIN3A, TACC3, SMARCA4, ZWINT, WNK2, TUBB2B, BUB1B, CEP63, TUBA1A, MAP1B, PLK3, HIPK1, ASCL2, GPR65, AGAP1, PRKCA, SGO1, CCL24, CAMK1D, CDK7, SUMO1, NSDHL, ADAM10, STK32C, PRKCD,
SMAD2, ATF1, TERF2, LIG4, ETNK2, TUBGCP3, ESPL1, HAUS2, MTBP, MED1, MKNK1, G2E3, TRIM28, CEP350, FER, CCNT2, GATA2, CEP152, HIPK3, TPR, CDC27, BRSK1, MAPK3, TAF1, CDK12,
CEP128, PABPC1, MAP2K7, CDX2, ELAVL1, BIRC5, YWHAQ, TASOR2, DYRK2, PRKCI, POC1A, CDK13, MAPK6, RPS27A, LZTS2, MARK3, MCM2, SPTAN1, PRKD3, PSKH2, POLD3, AGAP3, HOXA7, EIF2AK2, CSNK2A2,
CEP120, EPAS1, RIPK1, SGO2, NEK6, CAV1, PRC1, JARID2, ATP9A, SMC2, HAUS3, EGFR, DOCK7, SKA2, MAP3K3, CEP85, ITK, STK24, KIF5B, BRCC3, CTSV, SMARCA5, C10orf88, CDC42BPA, YWHAB,
PSMC3IP, TCF7L2, SP1, AKT2, SPDL1, LMO4, NIPBL, BRCA2, ARAF, DNMT3B, FAF1, PML, RAD23B, CDC25C, SLBP, VCAM1, RDX, CDK10, HAUS1, KHDRBS1, RPS6KC1, PKMYT1, RBFOX1, YWHAZ, CASP3,
CEP72, PRKCZ, PPP2R5C, BMX, TRIO, ZW10, CAND1, PBRM1, FANCG, NDUFA9, PLK4, KNL1, TUBG1, XRCC2, TIMELESS, TUBE1, STIL, BTC, PRKCE, MAP3K12, UBE2C, MAP3K1, TRIM54, KATNB1, BMPR1B,
CAMKK2, MAP3K5, RPA1, MAPK1, SPICE1, PRKD1, CHD3, FOXM1, TGFB1, CIT, TGFBR2, SYK, TINF2, KIF22, NEXN, ACVR1, CCNK, KNTC1, CCND2, CDK5R2, MAP2, RAD1, CASK, RPS6KA2, FBXW11,
CUL2, PLG, WDR5, STRADA, MAP4K2, MAPK12, CDKL2, AKT1, ARNT, USP54, NCOR2, KPNA2, NEK2, NODAL, PEBP1, RYK, EDN1, ACVR2A, CDCA2, PSMC3, KIF18A, RCC1, PAN3, CSNK1A1, CDKN3,
CDK6, CYLD, DDIAS, JAK3, LYN, ALMS1, MAPKAPK2, CCNT1, SORBS3, NOTCH1, TUBB4A, ICMT, CKAP5, CCNA2, HAUS7, MIS18A, MTOR, CCND3, SRC, MYC, GINS1, MID1, STAT3, TERF1, NEK4,
ADM, ATP5F1A, ERBB2, DIAPH3, KMT2A, MAPK14, TPX2, CCNE2, MKKS, NUP205, NEK3, CHUK, TMEM67, PHIP, MAP4, GTSE1, CDKN2C, EGLN1, SMC3, PBK, EPOR, PTDSS1, VDR, MLH1, PRKAR2A,
PRKG1, MAP2K6, MIS18BP1, CEP192, TUBB6, FANCA, GAPDH, MAP3K21, AMOT, ANLN, MCM3, ACTR3, GAS2L3, MDFI, CCNYL1, WDR76, TEC, SASS6, PRPF4, GRK2, PIK3R1, RAD51, TACR1, MEN1, CDK5,
BORA, NPM2, KDR, BUB3, DBF4, FKBP4, TSSK2, VRK1, EML4, BRIP1, CDC42EP5, RPS6, PDPK1, CDC42EP2, CDC23, ITGA4, FYN, RAF1, ABI1, CDK11A, JAK2, TLK1, PKD2, RPS6KB2, PIK3R4,
CASP8, CALR, NEK9, ABL1, TUBA1C, CAMKK1, CCN2, IRAK1, CENPA, NR1H2, HAUS5, CSNK2A1, PA2G4, CCNE1, CHAF1B, EP300, CTNNB1, CLASP1, TUBA1B, PRKX, CABLES1, NASP, SMAD1, POLE, IL10,
CENPI, NOTCH2, HECTD1, COPS3, CDCA8, SEH1L, AKT3, MAP3K11, JAK1, SPTA1, CCDC15, ARHGEF2, NDE1, ENAH, CNTROB, MTUS2, CDK11B, DSTYK, TGFBR1, ARR3, FZR1, RAD21, UBD, KRT19, ROCK1,
APC, ANAPC10, POT1, TRIAP1, MYO16, FRS2, EGF, HDAC6, CLASP2, PAICS, TP53BP2, CEP131, HSP90AB1, SKA1, CDC6, CDK2, GMNN, BIRC2, PTPN11, NRBP1, YWHAH, PRP4K, HOXA13, RAD54B, CHAF1A,
PDGFRA, CEP135, NCK1, BARD1, BRCA1, GRK5, GADD45A, DHX9, NOTO, FN1, MRE11, OFD1, SDF4, TRIB3, BTRC, PIF1, SMC4, SACK1D, CREB1, FGFR1, SPC25, STMN1, AURKA, NCAPG, SMC1A,
FES, CCND1, MAP2K1, STMN2, BLOC1S5, SPAG5, SP3, MAP4K5, SOCS3, NF2, CCL26, SLF1, LATS1, FUT8, TUBA3E, E2F7, TNKS, RBL1, ARF6, KIF2C, ANAPC4, STK31, EPHA2, PCM1, MAP2K5,
MAK, MAP3K20, RICTOR, MAD2L2, CILK1, KIFC1, GJB5, RAN, ACVR1B, TUBB3, TTK, BLM
